# lumenal side of membrane

Organism: Gallus gallus
Source: Gene Ontology annotations
Aspect: cellular component
Evidence codes: IEA electronic annotation

The leaflet of an organelle membrane that faces the lumen, including any protein embedded in, attached to, or peripherally associated with it.

Genes annotated directly (2):
- KCNQ1 (potassium voltage-gated channel subfamily Q member 1): located in, IEA
- AQP2 (aquaporin 2): located in, IEA

Further genes annotated to more specific terms (7):
A0A8V0YYD2, BDH1, HM13, NDUFAF5, NOA1, SPPL2A, SPPL2C

Identifier: GO:0098576
Parent terms: is a side of membrane
Child terms with annotated genes: lumenal side of endoplasmic reticulum membrane (3); matrix side of mitochondrial inner membrane (4)
